# bicarbonate transport

Organism: Rattus norvegicus
Source: Gene Ontology annotations
Aspect: biological process
Evidence codes: IBA biological aspect of ancestor; IDA direct assay; IEA electronic annotation; IMP mutant phenotype; ISO sequence orthology; ISS sequence or structural similarity; TAS traceable author statement

The directed movement of bicarbonate into, out of or within a cell, or between cells, by means of some agent such as a transporter or pore.

Genes annotated directly (14):
- Ptger3 (prostaglandin E receptor 3): acts upstream of or within, ISO
- Slc26a9 (solute carrier family 26 member 9): acts upstream of or within, ISO
- Cftr (CF transmembrane conductance regulator): involved in, IMP PMID:19657734; ISS; IBA; IEA; 1 more
- Slc4a8 (solute carrier family 4 member 8): involved in, IBA; IEA; ISO
- Slc4a4 (solute carrier family 4 member 4): acts upstream of or within, ISO | involved in, IBA; ISO
- Slc39a8 (solute carrier family 39 member 8): involved in, ISS; IEA; ISO
- Slc26a5 (solute carrier family 26 member 5): involved in, IDA PMID:22890707
- Slc4a1 (solute carrier family 4 member 1 (Diego blood group)): acts upstream of or within, ISO | involved in, TAS PMID:12898519; ISS; IBA; ISO
- Slc26a6 (solute carrier family 26 member 6): acts upstream of or within, ISO | involved in, IEA; ISO
- Slc4a3 (solute carrier family 4 member 3): involved in, IBA; ISO
- Ca4 (carbonic anhydrase 4): involved in, ISO
- Slc4a11 (solute carrier family 4 member 11): involved in, IEA; ISO
- Best2 (bestrophin 2): involved in, ISO
- Slc26a7 (solute carrier family 26 member 7): involved in, ISO

Genes annotated directly: involved in, IBA (5):
Slc4a9, Slc4a10, Slc4a7, Slc4a2, Slc4a5

Genes annotated directly: involved in, IEA (10):
Slc39a5 Slc26a10 Slc39a4 Slc39a14 Slc39a6 Slc26a3 Best4 Best1 Slc26a1 Slc39a10

Identifier: GO:0015701
Synonyms: hydrogencarbonate transport
Parent terms: is a transport
